# miR-212 (microRNA 212)

Organism: Homo sapiens
Source: LncTarD

Negatively regulated targets (1):
- MEG3 (maternally expressed 3): Liver fibrosis, sponge, epithelial to mesenchymal transition(+); PMID 30282972
